GO term: integrin alpha2-beta1 complex
Species: Canis lupus familiaris
Database: Gene Ontology annotations
Description: An integrin complex that comprises one alpha2 subunit and one beta1 subunit.
Identifier: GO:0034666
Synonyms: VLA-2 complex
Parent terms: is a integrin complex
Aspect: cellular component
Evidence codes: IBA biological aspect of ancestor; IEA electronic annotation

Genes annotated directly (1):
- ITGA2 (integrin subunit alpha 2): part of, IBA; IEA
